# ethanol resistant

Organism: Caenorhabditis elegans
Source: WormBase phenotype annotations

Animals fail to respond to the concentration of ethanol that elicits a response in control animals. Alternatively, animals require increased concentration or longer exposure to ethanol to elicit the response compared to control animals. In C.elegans the phenotype designation Jud is short for JUDang, which is Korean for resistant to alcohol.

Genes whose perturbation gives this phenotype (17):
- jud-3: (allele) WBPaper00031371
- jud-4 (uncharacterized protein): (allele) WBPaper00031371
- swsn-2.2 (SWI/SNF chromatin-remodeling accessory subunit 2): (allele) WBPaper00046494
- unc-79 (Uncoordinated protein 79): (allele) WBPaper00002358
- jud-2: (allele) WBPaper00031371
- dgk-1 (Diacylglycerol kinase): (allele) WBPaper00006275
- let-363 (Target of rapamycin homolog): (RNAi) WBPaper00046494
- jud-1: (allele) WBPaper00031371
- goa-1 (Guanine nucleotide-binding protein G(o) subunit alpha): (allele) WBPaper00006275
- perm-3 (ER membrane protein complex subunit 4): (RNAi) WBPaper00046494
- ZK616.5 (uncharacterized protein): (RNAi) WBPaper00046494
- pbrm-1 (Bromo domain-containing protein;HMG box domain-containing protein): (allele) WBPaper00046494
- ptr-6 (SSD domain-containing protein): (allele) WBPaper00031371
- swsn-6 (Actin-related protein 4): (RNAi) WBPaper00046494
- rab-3 (Ras-related protein Rab-3): (allele) WBPaper00044486
- slo-1 (BK channel;Calcium-activated potassium channel slo-1): (allele) WBPaper00006275
- dpff-1 (Zinc finger protein dpff-1): (allele) WBPaper00046494

Further genes annotated to more specific terms (1):
- unc-18 (Acetylcholine regulator unc-18)

Identifier: WBPhenotype:0001612
Parent terms: is a anesthetic resistant; is a chemical resistant
Child terms with annotated genes: paralysis response to ethanol resistant (1)
